Organism: Homo sapiens
Source: ChEA3 tissue library, ovary
Content: genes co-expressed with the factor in samples of this tissue

Co-expressed genes (300):
DCUN1D1, MFN1, STAG2, SERP1, CENPL, DPY19L4, G2E3, RAD21, EIF3E, SLC33A1, MYNN, ZNF644, ZBTB33, ECT2, XPO1, CTDSPL2, ZNF148, PIK3CA, ZNF623, KLHL24, FYTTD1, SLC30A6, RYK, SPAST, ZMYM1,
FBXL3, KATNBL1, NMD3, NSUN3, CEP135, PCNP, SLC25A40, USP1, SP3, RBM27, GEN1, RMP64, RPS7, LRPPRC, ACTL6A, NDUFB5, PNPT1, PDE12, ZZZ3, PHF20L1, ARMC10, NRSN1, ACAP2, MBNL1, EFR3A,
PPIP5K2, CPNE3, FOXN2, CEBPZ, DDX6, SIX4, SGO2, SLC25A36, UBE2E1, RAP1B, YIPF4, TBL1XR1, OPHN1, U2SURP, MRPL3, ATL2, METTL8, SCYL2, ARL5A, MTDH, LIN9, PPEF2, MIS18BP1, PPP1R2, ZMYM6,
ZNF572, TMEM165, MSH2, PYURF, WDR89, L2HGDH, XIAP, TOMM70, TFAM, PPM1A, PRKCI, NIPSNAP2, IFT80, ZYG11B, DCK, COP1, TRIM59, PDCD10, SLC35A5, OXR1, GFM1, RNF139, MAT2B, RPL10A, SF3B1,
RP11-814E24.1, ORC2, PUS7L, ZMYM2, MTERF3, ZBTB44, TTC14, KLHL27, ZNF322, CFAP97, RICTOR, RPS3A, AC093826.1, PKN2, AC010967.1, CCDC169, RPL39, NDC1, RPL35A, WDR12, PRIM2, FCF1, NUP155, PAIP1, PIK3R4,
RPL9P8, CYB5R5, STIL, MRPL42, KRIT1, SACK1A, NCKAP1, GPALPP1, AFTPH, LYRM7, TMEM106B, SYPL1, ZNF107, CGGBP1, BMPR1A, UBE3A, MAGT1, IFT20, NBN, VCPIP1, INTS8, CBX3, GOLM2, FZD6, ZBTB11,
COPS5, RBIS, PAPOLG, AC007326.1, ZBTB41, RBM12B, SNX16, ZDHHC20, PPP4R2, EXOC1, SMC4, SLC35A3, GTF3C3, TMOD3, OSBPL8, KIAA1328, MTPN, ITCH, C5orf24, VMA21, DCAF10, CENPU, NPAT, C17orf75, BTBD1,
SKIL, PPP1CC, BLOC1S6, RNF138, SPG21, RLF, MOB1A, ZNF681, AL596220.1, YTHDF3, CCDC50, CIBAR1, IGHVII-20-3, HNRNPLL, OPA1, ASNSD1, AQR, RP1-223H12.5, API5, AC008914.1, AZIN1, AL691477.1, TMED2, SPTLC1, PDS5A,
LRRC58, RPS8, YES1, CUL5, TWF1, CEP97, MTND6P25, NECTIN4-AS1, LIMS1, RPL24, CDC27, G3BP1, CUL3, PRKAA1, ALG10B, DENND6A, PUM2, LYRM2, UHMK1, DCLRE1A, ZNF800, PTK2, PUS7, AC007347.1, PLLP,
RPS27, ARMC1, TMEM67, HACD2, IGHVII-30-43, EIF3M, RP11-536C10.13, HMGB1, RNASEH2B, HEATR1, PHF6, HLTF, OR11A1, NAA50, SASS6, ZMYM4, CAPRIN1, AC073065.3, NUP205, YWHAZ, REST, ZNF146, USP33, MRPL13, TRMT10C,
PHIP, TIA1, PARPBP, MTCYBP15, FHIP2A, ELF2, PCMTD1, HBP1, ATAD2, ZNF770, SEC62, IQCF3, CMTM6, POLR2B, SCLT1, PPP2R3A, SEC22A, NUP43, LARS1, USP6NL, POLR2M, SAMD13, ARPC5, NDUFB1, COPB1,
MTCO3P39, SUB1, ERBIN, NUP133, CEP295, RP11-99A14.1, AC073657.1, PIK3C2A, STK33, OSBPL10, THNSL1, EEF1AKMT2, LYPLA1, RPAP2, DYNC1I2, AL132640.1, CPSF2, KIF11, FAM91A1, ZNF252P, EPC1, GMFB, AC131263.1, H3-3A, CWF19L1

Transcription factor: ZNF639 (zinc finger protein 639)
